Organism: Homo sapiens
Source: miEAA, miRTarBase mature

microRNAs (41):
hsa-miR-1-3p hsa-miR-124-3p hsa-miR-1267 hsa-miR-127-5p hsa-miR-1297 hsa-miR-186-5p hsa-miR-1909-5p hsa-miR-190a-5p hsa-miR-190b-5p hsa-miR-204-5p hsa-miR-206 hsa-miR-26a-5p hsa-miR-26b-5p hsa-miR-27a-3p hsa-miR-27b-3p hsa-miR-3192-3p hsa-miR-3688-3p hsa-miR-375-3p hsa-miR-4261 hsa-miR-4282 hsa-miR-4465 hsa-miR-4762-3p hsa-miR-4768-3p hsa-miR-4786-3p hsa-miR-4790-3p
hsa-miR-494-3p hsa-miR-497-3p hsa-miR-504-3p hsa-miR-5087 hsa-miR-5590-5p hsa-miR-613 hsa-miR-651-3p hsa-miR-653-5p hsa-miR-6830-5p hsa-miR-6831-3p hsa-miR-7-5p hsa-miR-744-5p hsa-miR-7843-3p hsa-miR-8076 hsa-miR-873-5p hsa-miR-98-5p

microRNA set: SERP1
